telomerase holoenzyme complex
Candida tropicalis MYA-3404, Gene Ontology annotations

Telomerase is a ribonucleoprotein enzyme complex, with a minimal catalytic core composed of a catalytic reverse transcriptase subunit and an RNA subunit that provides the template for telomeric DNA addition. In vivo, the holoenzyme complex often contains additional subunits.

Identifier: GO:0005697
Parent terms: is a nuclear protein-containing complex; is a catalytic complex; is a ribonucleoprotein complex
Child terms with annotated genes: telomerase catalytic core complex (1)
Aspect: cellular component
Evidence codes: IEA electronic annotation

Genes annotated directly (3):
- EST1 (Est1p): part of, IEA
- EST3 (telomerase subunit): part of, IEA
- TERT (Tertp): part of, IEA
